Organism: Gallus gallus
Source: Gene Ontology annotations
Aspect: biological process
Evidence codes: IEA electronic annotation

Genes annotated directly (3):
- NOTCH1 (notch 1): involved in, IEA
- RAC1 (ras-related C3 botulinum toxin substrate 1 (rho family, small GTP binding protein Rac1)): involved in, IEA
- RBPJ (recombination signal binding protein for immunoglobulin kappa J region): involved in, IEA

GO term: regulation of cell adhesion involved in heart morphogenesis
Any process that modulates the extent of cell adhesion contributing to the shaping of the heart.
Identifier: GO:0061344
Parent terms: is a regulation of cell adhesion
Regulates: regulates cell adhesion involved in heart morphogenesis
